# chromocenter

Organism: Danio rerio
Source: Gene Ontology annotations
Aspect: cellular component
Evidence codes: IBA biological aspect of ancestor

A region in which centric, heterochromatic portions from more than one chromosomes form a compact structure.

Genes annotated directly (1):
- mbd6 (methyl-CpG binding domain protein 6): is active in, IBA

Identifier: GO:0010369
Parent terms: is a intracellular membraneless organelle
